Organism: Homo sapiens
Source: ChEA3 tissue library, fibroblast
Content: genes co-expressed with the factor in samples of this tissue

Co-expressed genes (300):
PIGPP3, RP11-57C19.6, RP11-119F19.4, NR1I2, RP11-178H8.3, GAPDHP33, RP5-1136G2.1, CTD-2193P3.1, AKR1B1P8, GEMIN2P2, RP3-408N23.4, RP11-552J9.6, TPMTP3, ZNF587P1, RP1-309K20.6, HNRNPA3P11, MRPL3P1, SNRPEP10, RP11-33A14.3, RP11-307E17.11, RPL9P25, YRDCP1, MMP21, CTD-2576D5.3, CIR1P2,
LIPM, RP11-64C12.9, RPS4XP2, RP11-322E11.1, RP11-293F5.8, F2, HNRNPLP1, EXTL2P1, MROH9, RP11-465K4.4, MARS2, RPL14P5, RP1-138B7.4, OR11H7, HMGB1P31, HNRNPA3P6, RP11-274B21.12, CAP1P2, TUBB8P8, RP11-252I14.1, RP11-153M3.1, ST13P3, RP13-395E19.2, HLA-K, OR2M7,
AP1B1P1, RP11-569G9.7, RP11-417L14.1, OR2J3, IL31RA, RP11-760D2.7, NPM1P22, RP11-12M9.3, CTD-2503O16.3, CTD-2571E19.3, RP11-388G3.1, ST13P5, AC002310.17, AC096664.1, AC073135.2, SRP72P1, TRAPPC2P3, THAP12P6, GMFBP1, ASS1P7, YME1L1P1, EIF4HP1, CCT5P2, DYNC1I2P1, PLEKHG7,
PPP1R12BP1, RP5-837O21.2, OR52E3P, LLNLF-136C3.1, RP11-290L1.6, REXO1L8P, GSTA10P, RP1-142F18.2, MTND4P20, GPR45, GAPDHP52, OR4G11P, ACTR3BP6, PROP1, RP11-159K7.1, PHB1P4, AC019178.3, SLC25A6P1, ENPP7, DUSP8P2, AC008694.3, VN1R87P, RP11-191L9.5, IL13, SPATA31D1,
RS1, RP11-564A8.4, LHFPL3, RP11-1223D19.5, KLK12, TRAF6P1, RP11-274B21.4, RP11-164C12.1, R3HDM2P2, NF1P7, DUX4L9, PRAMEF33, RP11-467H10.1, AC060834.2, TMEM252, RP13-580B18.2, TNRC18P3, RFX6, RP11-333A23.2, TGM6, CLEC6A, PKMP5, AP000593.6, AC083873.4, POU4F2,
HMGN1P36, BNIP3P16, RP11-312J18.5, NLRP4, SLC22A7, HSPA8P9, RP11-32B5.1, HSP90AA2P, NPM1P27, CCDC179, FGFBP2, RPS6P2, EIF2S3B, NR1H4, RP11-147K6.1, POLD2P1, RP11-493E3.2, RPS4XP1, HNRNPA3P13, LCE1D, CBX3P1, TUBAP2, U40455.1, AC080125.1, MED15P6,
GABRA1, RP11-215G15.4, CCT5P1, CTD-2620I22.2, MORF4, AMZ2P2, DPPA5, CDCA4P4, OR7E37P, MEIOSIN, RP3-334F4.2, RP11-30P6.1, ERHP1, PHB1P7, FEN1P1, SLC25A5P2, SYCP3, DPF1, GAPDHP58, PHB1P9, LCE5A, FAM197Y8, TUBB3P1, CBX1P4, RP11-110J1.2,
VDAC1P9, HSPA8P18, SDHDP1, RP11-157D18.2, RP11-516A11.1, YBX3P1, HAO2, RPL21P108, PPIHP1, HK2P1, GIMAP4, MRPS15P1, CCT6P2, NRG2, CTD-2158P22.4, RPS3AP49, PKMP2, GBP1P1, TRMT6, RP11-174F8.1, ZSCAN20, RP11-15K19.2, UQCRHL, BDP1P, ANXA2P2,
SLX9P1, SLC6A10P, LCE2A, GAPDHP70, RP1-228H13.1, TMCO5B, RP11-309L24.4, RBM34, SLC16A11, CKS1BP7, PSMC1P10, RP11-736I10.2, AC002069.5, IPO7P1, HNRNPA1P1, TUBB8P10, RPL13P, PFN1P10, C1orf87, RP11-1072C15.1, SH2D7, ATP13A4, TPM3P7, RP11-5P22.1, IKBKGP1,
KRT72, LDHAP5, UBQLN4P1, ACTBP11, RP3-401D24.1, RPL7L1P5, AC136289.1, TUBAL3, HNRNPA3P14, DUSP8P1, LDHAP4, DLX5, EIF4A1P9, CTBP2P4, LAIR2, HSPD1P7, CLEC12B, AC005014.5, KRT8P17, RAB5CP2, FDPSP1, NUCLEOLINP2, SPANXC, AP000275.65, FIGNL2,
SETP14, AC078899.1, RPL7AP6, MRGPRX3, TP53AIP1, RPL23AP2, HSPA8P8, RP11-374M1.10, CDC42P6, NPM2, UCP3, RPS27AP2, HNRNPA1P47, RPS2P52, TRBV5-8, RP1-49C23.1, TUBG1P, RP11-281P11.1, LRFN1, RPL5P12, MTHFD2P4, RP11-84H6.1, PNCK, UTP18, IMPG1,
MSNP1, WDR87, RP11-158I3.1, AHCYP4, AC130360.8, RP11-300D11.3, FGD2, CFL1P3, KCNJ13, RP11-334L9.1, RPSAP40, CBX3P9, RP11-302B13.5, EEF1A1P13, NETO1, PAH, HSPA8, PTGES3P3, RP11-384B12.3, EIF4A1P5, TPM3P8, RP11-885B4.2, RP11-1012A1.4, VDAC1P5, CCDC86

Transcription factor: SP140 (SP140 nuclear body protein)
